Curated Gene Ontology annotations of one organism
Evidence codes: EXP inferred from experiment

extracellular region (cellular component, GO:0005576)
- P0DL31 (Omega-conotoxin RsXXVIA): located in, EXP PMID:23567319

Organism: Conus regularis
